# Chondrocyte Development

Organism: Homo sapiens
Source: miEAA, TAM Function precursor

microRNAs (15):
hsa-mir-92a-2, hsa-mir-181b-2, hsa-mir-181a-2, hsa-mir-92a-1, hsa-mir-181d, hsa-mir-145, hsa-mir-34a, hsa-mir-381, hsa-mir-210, hsa-mir-146a, hsa-mir-630, hsa-mir-181b-1, hsa-mir-181a-1, hsa-mir-222, hsa-mir-181c
